# L-methionine:glyoxylate transaminase activity

Organism: Xenopus tropicalis
Source: Gene Ontology annotations
Aspect: molecular function
Evidence codes: IEA electronic annotation

Catalysis of the reaction: glyoxylate + L-methionine = 4-methylsulfanyl-2-oxobutanoate + glycine.

Genes annotated directly (1):
- aadat (aminoadipate aminotransferase): enables, IEA

Identifier: GO:0050094
Synonyms: methionine-glyoxylate transaminase activity
Parent terms: is a L-methionine:oxo-acid transaminase activity
